# decreased cornea size

Organism: Mus musculus
Source: Mouse Genome Informatics, Mammalian Phenotype annotations of single-gene genotypes

reduced average size of one or both corneas; generally refers to a congenital defect

Genes whose perturbation gives this phenotype (1):
- Gas1 (growth arrest specific 1): Gas1<tm1Fan>/Gas1<tm1Fan> PMID:11456441

Identifier: MP:0031499
Synonyms: decreased corneal size; microcornea; reduced cornea size; reduced corneal size; small cornea; small corneas
Parent terms: is a abnormal cornea size
